Organism: Saccharomyces cerevisiae
Source: YeastCyc, ConsensusPathDB

Genes (4):
DUG3, ECM38, DUG2, DUG1

Pathway: glutathione degradation (DUG pathway)
